Organism: Mus musculus
Source: Mouse Genome Informatics, Mammalian Phenotype annotations of single-gene genotypes

Genes whose perturbation gives this phenotype (32):
- Aebp1 (AE binding protein 1): Aebp1<tm1Hsro>/Aebp1<tm1Hsro> PMID:17299101
- Afap1 (actin filament associated protein 1): Afap1<tm1.2Ycho>/Afap1<tm1.2Ycho> PMID:25043309
- alp (alopecia, recessive): alp/alp PMID:22896273
- ap (alopecia periodica): ap/ap
- Apc (APC, WNT signaling pathway regulator): Apc<tm2.1Rak>/Apc<+> PMID:17002498
- Apoe (apolipoprotein E): Apoe<shl>/Apoe<shl> PMID:11866033
- Cacna1a (calcium channel, voltage-dependent, P/Q type, alpha 1A subunit): Cacna1a<tg-rol>/Cacna1a<tg-rol> PMID:4799944
- Ccnd1 (cyclin D1): Ccnd1<tm1Wbg>/Ccnd1<tm1Wbg> PMID:22037875
- eob (eyelids open at birth): eob/eob PMID:1460847
- Espn (espin): Espn<je>/Espn<je> PMID:16588504
- Fmn2 (formin 2): Fmn2<tm1Led>/Fmn2<tm1Led> PMID:12447394
- Fosb (Fos B proto-oncogene, AP-1 transcription factor subunit): Fosb<tm1Meg>/Fosb<tm1Meg> PMID:8706134
- Foxb1 (forkhead box B1): Foxb1<tm1Pgr>/Foxb1<tm1Pgr> PMID:9409663
- Hr (Hr, lysine demethylase and nuclear receptor corepressor): Hr<hr>/Hr<hr>; Hr<rhsl>/Hr<rhsl> PMID:15955095; Hr<rh-R>/Hr<rh-R> PMID:20080498
- Krt71 (keratin 71): cu/cu
- Lrp4 (low density lipoprotein receptor-related protein 4): Lrp4<dan>/Lrp4<dan> PMID:16517118; Lrp4<mdig>/Lrp4<mdig> PMID:16517118
- M4.8.4Djba: M4.8.4Djba/M4.8.4Djba<+> PMID:14499351
- Mitf (melanogenesis associated transcription factor): Mitf<mi-enu5>/Mitf<mi-enu5> PMID:15081122; Mitf<mi-Mhdabcc2>/Mitf<mi-Mhdabcc2> PMID:15081122
- Mybl1 (Myb proto-oncogene like 1): Mybl1<tm1Epr>/Mybl1<tm1Epr> PMID:9109487
- Neurl1a (neuralized E3 ubiquitin protein ligase 1A): Neurl1a<tm1Led>/Neurl1a<tm1Led> PMID:11585928
- Nr2e1 (nuclear receptor subfamily 2, group E, member 1): Nr2e1<frc>/Nr2e1<frc> PMID:11997145
- Ocln (occludin): Ocln<tm2Sts>/Ocln<tm2Sts> PMID:11102513; Ocln<tm1Sts>/Ocln<tm1Sts> PMID:11102513
- Oxt (oxytocin): Oxt<tm1Zuk>/Oxt<tm1Zuk> PMID:8876199
- Sirt1 (sirtuin 1): Sirt1<tm1Mcby>/Sirt1<tm1Mcby> PMID:12482959
- Sirt6 (sirtuin 6): Sirt6<tm2.1Cxd>/Sirt6<tm2.1Cxd> PMID:20847051; Sirt6<tm2.2Cxd>/Sirt6<tm2.2Cxd> PMID:20847051
- snthr: snthr/snthr PMID:15541636
- snthr2: snthr2/snthr2 PMID:15541636
- Tbx15 (T-box 15): Tbx15<tm1Akis>/Tbx15<tm1Akis> PMID:15652702
- Tmie (transmembrane inner ear): Tmie<sr>/Tmie<sr> PMID:14027064
- Tusc2 (tumor suppressor 2, mitochondrial calcium regulator): Tusc2<tm1Avi>/Tusc2<tm1Avi> PMID:28351997
- Ube2q1 (ubiquitin-conjugating enzyme E2Q family member 1): Ube2q1<tm1Grz>/Ube2q1<tm1Grz> PMID:23108111
- Xrcc6 (X-ray repair cross complementing 6): Xrcc6<tm1Fwa>/Xrcc6<tm1Fwa> PMID:9390689

Further genes annotated to more specific terms (5):
- Adcyap1 (adenylate cyclase activating polypeptide 1)
- Gnal (guanine nucleotide binding protein, alpha stimulating, olfactory type)
- Grin1 (glutamate receptor, ionotropic, NMDA1 (zeta 1))
- Oxtr (oxytocin receptor)
- Peg3 (paternally expressed 3)

Phenotype: abnormal nursing
females show anomlies in the feeding of offspring from mammary glands, or do not nurse offspring, or nurse offspring infrequently
Identifier: MP:0001382
Parent terms: is a abnormal maternal nurturing
Child terms with annotated genes: absent maternal crouching (5)
